omodysplasia 2
Mus musculus, Alliance of Genome Resources disease annotations

An omodysplasia that is characterized by shortened humeri, dislocated radial heads, shortened first metacarpals, craniofacial dysmorphism, and variable genitourinary anomalies and that has material basis in heterozygous mutation in the FZD2 gene on chromosome 17q21.

Identifier: DOID:0080845
Synonyms: FZD2-RELATED CONDITION; OMOD2; omodysplasia, autosomal dominant
Parent terms: is a autosomal dominant disease; is a omodysplasia; is a Facies
Evidence codes: IEA electronic annotation

Associated genes (1):
- Fzd2 (frizzled class receptor 2): implicated via orthology, IEA based on FZD2 (Hsa)
